Biotin Transport And Metabolism R-HSA-196780
Homo sapiens, Enrichr library Reactome 2022

Set type: genes taking part in a curated pathway
Resource: https://reactome.org/download-data

Genes (11):
ACACA, ACACB, HLCS, MCCC1, MCCC2, PCCA, PCCB, PDZD11, PROC, SLC5A6, SP8
